GO term: succinyl-CoA:3-oxo-acid CoA-transferase activity
Species: Xenopus laevis
Database: Gene Ontology annotations
Description: Catalysis of the reaction: succinyl-CoA + a 3-oxo acid = succinate + a 3-oxo-acyl-CoA.
Identifier: GO:0008260
Synonyms: 3-oxoacid CoA-transferase activity; Succinyl-CoA:3-ketoacid-CoA transferase
Parent terms: is a CoA-transferase activity
Aspect: molecular function
Evidence codes: IEA electronic annotation

Genes annotated directly (2):
- oxct1.L (3-oxoacid CoA-transferase 1 L homeolog): enables, IEA
- oxct1.S (3-oxoacid CoA-transferase 1 S homeolog): enables, IEA
